nucleobase-containing compound transport
Sus scrofa, Gene Ontology annotations

The directed movement of nucleobases, nucleosides, nucleotides and nucleic acids, into, out of or within a cell, or between cells, by means of some agent such as a transporter or pore.

Identifier: GO:0015931
Parent terms: is a nitrogen compound transport
Child terms with annotated genes: nucleotide transport (38); nucleotide-sugar transmembrane transport (14); nucleoside transport (8); coenzyme A transport (3); fatty-acyl-CoA transport (3); nucleic acid transport (92)
Aspect: biological process
Evidence codes: IEA electronic annotation

Genes annotated directly (1):
- SLC35E3 (solute carrier family 35 member E3): involved in, IEA

Further genes annotated to more specific terms (154):
A0A5G2QIU1, A0A8W4F7V8, A0A8W4F892, A0A8W4FCQ0, A0A8W4FF30, A0A8W4FGL5, A0A8W4FHW6, A0A8W4FJ50, A0A8W4FJN0, A0A8W4FPE7, A0A8W4FRL2, ABCC1, ABCC11, ABCC5, ABCC6, ABCD1, ANKH, CALHM1, CALHM2, CALHM3, CALHM4, CALHM5, CALHM6, CHTOP, DDX19B,
DDX25, DDX39A, DDX39B, EIF4A3, ENY2, EPG5, F1RYG3, F1RYG7, F1SA35, F1SRM6, FMR1, FXR1, FXR2, FYTTD1, GLE1, KIF5C, KPNB1, LOC100515533, LOC100524144, LOC110258677, LRRC8A, LRRC8B, LRRC8C, LRRC8E, MAGOH,
MCM3AP, MRPL18, NCBP1, NCBP2, NCBP2L, NCBP3, NPAP1, NUP107, NUP133, NUP153, NUP155, NUP160, NUP188, NUP214, NUP35, NUP62, NUP85, NUP88, NUP93, NUP98, NUTF2, NXF1, NXT1, NXT2, P2RX7,
PABPN1, PANX1, PCID2, PEG10, PHAX, PNPT1, POLDIP3, POM121C, Q15B89, QKI, RAE1, RAN, RBM15B, RBM8A, SARNP, SEM1, SHOC2, SIDT1, SIDT2, SLBP, SLC17A9, SLC25A16, SLC25A17, SLC25A23, SLC25A24,
SLC25A26, SLC25A31, SLC25A32, SLC25A33, SLC25A36, SLC25A4, SLC25A41, SLC25A42, SLC25A47, SLC25A5, SLC25A51, SLC25A53, SLC25A6, SLC28A1, SLC28A2, SLC28A3, SLC29A1, SLC29A2, SLC29A3, SLC29A4, SLC33A1, SLC35A1, SLC35A2, SLC35A3, SLC35A4,
SLC35A5, SLC35B1, SLC35B2, SLC35B4, SLC35C1, SLC35D1, SLC35D2, SLC35D3, SLC35D4, SLC35G6, SNUPN, SRSF3, SSB, THOC1, THOC2, THOC3, THOC5, THOC6, TOMM20, TOMM20L, TPR, TRPV4, XPO1, XPO5, XPOT,
YBX1, YTHDC1, ZC3H11A, ZC3H11D
